Dcaf12
Mus musculus, miEAA, NPInter mature

microRNAs (23):
mmu-miR-488-3p mmu-miR-330-3p mmu-miR-302b-3p mmu-miR-669k-3p mmu-miR-377-3p mmu-miR-429-3p mmu-miR-200c-3p mmu-miR-340-3p mmu-miR-302c-3p mmu-miR-871-5p mmu-miR-1197-3p mmu-miR-761 mmu-miR-140-3p mmu-miR-214-3p mmu-miR-15a-3p mmu-miR-677-5p mmu-miR-15b-3p mmu-miR-497a-5p mmu-miR-466g mmu-miR-455-3p mmu-miR-200b-3p mmu-miR-195a-5p mmu-miR-466l-3p
